microRNA set: GUGAAUC
Species: Mus musculus
Database: miEAA, miRBase Seed family mature

microRNAs (1):
- mmu-miR-12200-3p
